# phospholipase A2 inhibitor activity

Organism: Canis lupus familiaris
Source: Gene Ontology annotations
Aspect: molecular function
Evidence codes: IEA electronic annotation

Binds to and stops, prevents or reduces the activity of phospholipase A2.

Genes annotated directly (1):
- ANXA1 (annexin A1): enables, IEA

Identifier: GO:0019834
Parent terms: is a phospholipase inhibitor activity
